Organism: Mus musculus
Source: Enrichr library miRTarBase 2017
Set type: experimentally supported targets of a microRNA
Resource: http://mirtarbase.mbc.nctu.edu.tw/

Genes (299):
Abca1, Abhd13, Acap2, Adcy1, Afap1, Ago1, Ak3, Akt3, Amot, Anapc2, Ank2, Ank3, Ankra2, Ankrd17, Antxr2, Ap2b1, Aplp2, Arglu1, Arl5a, Arrdc3, Asf1b, Atg16l1, Atg4d, Atp2b1, Atp9a,
Atrn, B3galnt1, B3galt1, Bbs4, Bdp1, Bltp1, C2cd2, C3ORF58, C9orf72, Ca12, Cacng7, Cadm3, Camk1d, Camsap2, Caskin1, Casp9, Cavin2, Cblb, Cbx5, Cckbr, Ccnt2, Cd99l2, Cdc42bpa, Cdkn1b, Cep120,
Clasp2, Cntn1, Cpeb3, Cyb5b, Daam1, Dag1, Dbn1, Ddn, Ddx17, Dennd6a, Derl2, Dgcr8, Dnajc6, Dnajc9, Dnm3, Dock1, Draxin, Dusp11, Dusp8, Eml6, Enc1, Enpp1, Hlf, Epdr1, Eps15,
Ercc3, Ets1, Eva1a, Extl2, F11r, F2r, Fam78b, Fbxl20, Fbxw7, Fmn1, Fmnl2, Fnip2, Foxo3, Fut9, Gabra6, Gabrg1, Gcc2, Glcci1, Gnpda1, Gnptg, Golga1, Golgb1, Gopc, Gpatch2, Gpbp1,
Gpr158, Gprc5b, Gria2, Gria3, Grin2b, Grm7, Gzmb, Hlcs, Hpcal4, Igf1r, Il17rd, Il6, Ino80d, Inpp5f, Itgb1, Jmjd1c, Jph3, Kat6a, Kbtbd2, Kcnj10, Kcnj3, Kidins220, Kif1b, Klf12, Klhl5,
Kmt2a, Kpna1, Kras, KRT3, Ksr2, L3mbtl2, Ldlr, Lgi2, Lif, Lonrf2, Lonrf3, Lrrc55, Lsamp, Luzp1, Luzp2, Maco1, Map1b, Mapk10, Marchf8, Mb21d2, Mbnl1, Mdga2, Mecp2, Mef2c, Mfhas1,
Mga, Mical3, Mlc1, Mllt6, Mob1a, Mtmr4, Mvb12b, Mvp, Myh10, Myo1c, Napb, Natd1, Nceh1, Ndnf, Nefh, Nf1, Nfib, Nrep, Ntrk2, Nxt2, Pacs2, Paqr4, Pard6g, Pcdh15, Pcdh17,
Pcdhac1, Pdgfra, Pdia6, Pdpk1, Pdrg1, Pds5b, Pea15a, Peg3, Pgr, Pgrmc1, Phf20l1, Phf21a, Phka1, Pik3r3, Pitpnm3, Pkia, Plod1, Plxna2, Pnma2, Podn, Polr3g, Ppp4r2, Prdx6, Prkar2b, Prkcb,
Prnp, Prpf8, Prrt3, Psd3, Ptbp2, Ptpn9, Ptpru, Rap2a, Rasa1, Rbm45, Rest, Rgs2, Rhbdl1, Rnf11, Rnf14, Rnf220, Robo2, Rragc, Rtn3, Scd1, Scn8a, Sdc2, Sec62, Septin8, SERF1A,
Sestd1, Sgsm1, Shroom2, Slc25a46, Slc33a1, Slc37a3, Slc5a6, Smad5, Smarcd2, Sntb1, Socs5, Sox6, Spag9, Spata13, Srek1, Srgap2, Stard13, Stat3, Stk39, Susd6, Syn3, Syp, Syt4, Tbc1d14, Tlcd3a,
Tm9sf3, Tmem178, Tmem33, Tmem67, Tmod2, Tmx4, Tnfaip1, Tnik, Tnrc18, Tom1l2, Tppp, Trappc6b, Trdmt1, Trim9, Trip12, Trp53bp1, Ttc4, Ttc9, Txndc12, Ube3b, Ubfd1, Usp14, Usp32, Usp36, Usp42,
Utrn, Vangl2, Vezt, Vim, Vopp1, Vti1a, Wasf2, Xkr6, Xpc, Xpr1, Yipf6, Ypel1, Ywhaz, Zbtb39, Zbtb7a, Zcchc24, Zfp467, Zfp704, Zfp91, Zhx3, Zmynd8, ZNF208, ZNF778, Znrf3

Set: mmu-miR-223-3p
